Organism: Homo sapiens
Source: Harmonizome dataset DISEASES Text-mining Gene-Disease Association Evidence Scores
Set type: disease
Association: gene-disease associations from automated text-mining of biomedical literature
Measurement: association by text-mining

Genes (150):
PGR, ESR1, ERBB2, HERC4, CD34, SYNJ2BP, NAA15, TP53, KRT15, PCNA, NUCKS1, RASSF8, MKI67, KDM4A, RASSF1, KRT14, KRT8, KRT31, ESR2, DOCK4, ACVR1C, RHEB, RAB27B, USP22, HIC1,
ST14, F8, PRL, PIP, GREM2, SLC5A5, SNCG, EFNA3, EGFR, KRT7, PZP, LAMA5, WEE1, CLDN6, FSTL3, KRT5, PELP1, AR, MMP2, RPS6KB2, A1BG, PLVAP, CALR, NMU, HDAC1,
AMHR2, VASH1, PYM1, GRIK4, DIO1, MFGE8, RARB, FAP, DDX53, CSH1, KDR, DIRAS3, FST, ACTA1, PARVA, H4C2, H4C1, H4C6, H4C5, H4C3, H4C4, H4C12, H4C15, H4C11, H4C9,
H4C8, H4C14, H4C13, H4C16, CSH2, MOGS, AOC3, RUNX3, FANCB, BRCA2, MYC, SEMG1, HRG, MATN1, IFITM1, PPP3R1, FLAD1, GGH, PPP1CC, TPM2, RAP1A, FASLG, GHR, SLC2A1, TP73,
ROBO1, CHMP2A, HBA1, TNFRSF10A, KITLG, SMUG1, MED12, MIB1, SLC4A4, SULT1E1, HBA2, CFL1, ADGRV1, TGFA, PPP1CA, AOC2, BRCA1, CCND2, G6PD, SYK, HMGA2, PTGS2, IDH2, PPP2CA, TIMP3,
MUC1, SPP1, NGFR, CD44, FN1, HSD17B1, TPM1, CMA1, CXXC1, HK1, LAX1, MIR21, VEGFA, TAP1, IDH1, EFNB2, AHR, MGAT4C, BCS1L, KCNAB2, PRRC2A, IFNG, PMS2, WT1, POMC

Gene list: breast fibroadenoma
A breast benign neoplasm comprised of fibrous and glandoular tissues located_in breast. (Human Disease Ontology, DOID_1618)
